Organism: Canis lupus familiaris
Source: Gene Ontology annotations
Aspect: biological process
Evidence codes: IBA biological aspect of ancestor; IEA electronic annotation

Genes annotated directly: involved in, IBA; IEA (6):
- MUTYH (mutY DNA glycosylase)
- RPA3 (replication protein A3)
- A0A8I3NBB6
- PCNA (proliferating cell nuclear antigen)
- EXO1 (exonuclease 1)
- XPC

Genes annotated directly: involved in, IEA; IBA (6):
- MSH6 (mutS homolog 6)
- PMS1
- MLH1 (mutL homolog 1)
- MSH3 (mutS homolog 3)
- MSH2 (mutS homolog 2)
- MLH3 (mutL homolog 3)

Genes annotated directly: involved in, IEA (6):
MSH4 MSH5 PMS2 RNASEH2A SETD2 WRN

Further genes annotated to more specific terms (1):
MCM9

GO term: mismatch repair
A system for the correction of errors in which an incorrect base, which cannot form hydrogen bonds with the corresponding base in the parent strand, is incorporated into the daughter strand. The mismatch repair system promotes genomic fidelity by repairing base-base mismatches, insertion-deletion loops and heterologies generated during DNA replication and recombination.
Identifier: GO:0006298
Synonyms: MMR
Parent terms: is a DNA repair
Child terms with annotated genes: meiotic mismatch repair (1); mismatch repair involved in maintenance of fidelity involved in DNA-dependent DNA replication (1)
